Organism: Homo sapiens
Source: GTRD 20.06
Method: at least one ChIP-seq meta-cluster of the factor in the promoter, -1000 to +100 bp from the transcription start site

Bound genes (2):
FAM169A HMGN1P16

Factor: NFATC4 (nuclear factor of activated T cells 4)
